trehalose metabolic process (GO:0005991)
Saccharomyces cerevisiae, YeastEnrichr library GO Biological Process 2018

Set type: genes annotated to a Gene Ontology biological process

Genes (10):
ATH1, NTH1, NTH2, PGM1, PGM2, TPS1, TPS2, TPS3, TSL1, UGP1
